# Sarcoidosis, Pulmonary

Organism: Homo sapiens
Source: DisGeNET, all sources
Class: Disease or Syndrome

Score below 0.1, mostly text-mined (81):
- HLA-DRB1 (major histocompatibility complex, class II, DR beta 1)
- ACE (angiotensin I converting enzyme)
- IFNG (interferon gamma)
- IL2 (interleukin 2)
- TNF (tumor necrosis factor)
- RBM45 (RNA binding motif protein 45)
- CEL (carboxyl ester lipase)
- CCR5 (C-C motif chemokine receptor 5)
- CSF2 (colony stimulating factor 2)
- HLA-DQB1 (major histocompatibility complex, class II, DQ beta 1)
- ITGAE (integrin subunit alpha E)
- NFKBIA (NFKB inhibitor alpha)
- PIK3CA (phosphatidylinositol-4,5-bisphosphate 3-kinase catalytic subunit alpha)
- PIK3CB (phosphatidylinositol-4,5-bisphosphate 3-kinase catalytic subunit beta)
- PIK3CD (phosphatidylinositol-4,5-bisphosphate 3-kinase catalytic subunit delta)
- PIK3CG (phosphatidylinositol-4,5-bisphosphate 3-kinase catalytic subunit gamma)
- PPARG (peroxisome proliferator activated receptor gamma)
- PTGS2 (prostaglandin-endoperoxide synthase 2)
- VEGFA (vascular endothelial growth factor A)
- SLC27A5 (solute carrier family 27 member 5)
- PARP9 (poly(ADP-ribose) polymerase family member 9)
- AKT1 (AKT serine/threonine kinase 1)
- ANXA1 (annexin A1)
- BDNF (brain derived neurotrophic factor)
- DDR1 (discoidin domain receptor tyrosine kinase 1)
- CD14 (CD14 molecule)
- CDKN1A (cyclin dependent kinase inhibitor 1A)
- CMA1 (chymase 1)
- CCR8 (C-C motif chemokine receptor 8)
- CCN2 (cellular communication network factor 2)
- EGR1 (early growth response 1)
- PTK2B (protein tyrosine kinase 2 beta)
- GC (GC vitamin D binding protein)
- CXCR3 (C-X-C motif chemokine receptor 3)
- HLA-DQA1 (major histocompatibility complex, class II, DQ alpha 1)
- HLA-DRB3 (major histocompatibility complex, class II, DR beta 3)
- IGF1 (insulin like growth factor 1)
- IL1A (interleukin 1 alpha)
- IL1B (interleukin 1 beta)
- IL2RA (interleukin 2 receptor subunit alpha)
- IL6 (interleukin 6)
- IL13 (interleukin 13)
- IL17A (interleukin 17A)
- IL18 (interleukin 18)
- CXCL10 (C-X-C motif chemokine ligand 10)
- IRF4 (interferon regulatory factor 4)
- ISG20 (interferon stimulated exonuclease gene 20)
- MMP12 (matrix metallopeptidase 12)
- MT-CO2 (mitochondrially encoded cytochrome c oxidase II)
- NCAM1 (neural cell adhesion molecule 1)
- NGF (nerve growth factor)
- CCL3 (C-C motif chemokine ligand 3)
- CCL5 (C-C motif chemokine ligand 5)
- CCL18 (C-C motif chemokine ligand 18)
- CCL19 (C-C motif chemokine ligand 19)
- CXCL5 (C-X-C motif chemokine ligand 5)
- TAC1 (tachykinin precursor 1)
- TRBV20OR9-2 (T cell receptor beta variable 20/OR9-2 (non-functional))
- TLR2 (toll like receptor 2)
- TLR3 (toll like receptor 3)
- TLR4 (toll like receptor 4)
- TYK2 (tyrosine kinase 2)
- CXCR4 (C-X-C motif chemokine receptor 4)
- CDR3 (Cerebellar degeneration-related autoantigen-3)
- ADAM9 (ADAM metallopeptidase domain 9)
- CUL9 (cullin 9)
- ICOSLG (inducible T cell costimulator ligand)
- SMUG1 (single-strand-selective monofunctional uracil-DNA glycosylase 1)
- GREM1 (gremlin 1, DAN family BMP antagonist)
- GPR162 (G protein-coupled receptor 162)
- ADAMDEC1 (ADAM like decysin 1)
- ING4 (inhibitor of growth family member 4)
- ACKR4 (atypical chemokine receptor 4)
- BTNL2 (butyrophilin like 2)
- SLC12A9 (solute carrier family 12 member 9)
- ACE2 (angiotensin converting enzyme 2)
- NOD2 (nucleotide binding oligomerization domain containing 2)
- IL33 (interleukin 33)
- MIR222 (microRNA 222)
- LOC102723996 (ICOS ligand)
- MTCO2P12 (MT-CO2 pseudogene 12)

UMLS: C0036205
